# KEGG_MEDICUS_REFERENCE_SEMA3A_MAP1B_AXON_GUIDANCE_SIGNALING

Organism: Homo sapiens
Source: MSigDB 2026.2.Hs, KEGG MEDICUS pathways

Pathway Definition from KEGG: SEMA3A -| FMRP -| MAP1B == (TUBA+TUBB). SEMA3A-MAP1B axon guidance signaling. Pathway ID: N01834. Pathway type: Reference. Pathway class: nt06541 Cytoskeleton in neurons.

Members (20):
SEMA3A TUBB8 TUBA3D TUBB6 FMR1 MAP1B TUBB1 TUBA4A TUBB TUBA3E TUBB2A TUBA8 TUBA1C TUBB2B TUBB3 TUBA1B TUBB4A TUBA1A TUBA3C TUBB4B

Exact source: N01834
